microRNA set: regulation of protein neddylation (GO:2000434)
Species: Mus musculus
Database: miEAA, GO Annotations indirect mature

microRNAs (47):
mmu-miR-144-3p, mmu-miR-466a-5p, mmu-miR-9-5p, mmu-miR-5101, mmu-miR-466j, mmu-miR-17-3p, mmu-miR-3089-5p, mmu-miR-511-3p, mmu-miR-466d-5p, mmu-miR-129-5p, mmu-miR-20b-5p, mmu-miR-1198-5p, mmu-miR-362-5p, mmu-miR-466n-5p, mmu-miR-106a-5p, mmu-miR-743b-3p, mmu-miR-466k, mmu-miR-210-3p, mmu-miR-5134-5p, mmu-miR-741-3p, mmu-miR-466e-5p, mmu-miR-26a-5p, mmu-miR-3069-5p, mmu-miR-3964, mmu-miR-1187,
mmu-miR-148a-3p, mmu-miR-101a-3p, mmu-miR-466i-3p, mmu-miR-544-3p, mmu-miR-466i-5p, mmu-miR-3065-5p, mmu-miR-199a-5p, mmu-miR-543-3p, mmu-miR-301b-3p, mmu-miR-466l-5p, mmu-miR-743a-3p, mmu-miR-101b-3p, mmu-miR-466p-5p, mmu-miR-466h-5p, mmu-miR-31-5p, mmu-miR-669m-5p, mmu-miR-466m-5p, mmu-miR-1892, mmu-miR-5120, mmu-miR-484, mmu-miR-703, mmu-miR-107-3p
